mitochondrial transcription factor activity (GO:0034246)
Homo sapiens, miEAA, GO Annotations indirect mature

microRNAs (126):
hsa-miR-1-3p hsa-miR-4679 hsa-miR-6767-3p hsa-miR-23a-3p hsa-miR-4796-3p hsa-miR-592 hsa-miR-199a-3p hsa-miR-1228-3p hsa-miR-221-3p hsa-miR-4795-3p hsa-miR-126-3p hsa-miR-101-5p hsa-miR-30c-2-3p hsa-miR-3927-5p hsa-miR-6882-5p hsa-miR-6783-3p hsa-miR-6128 hsa-miR-6727-3p hsa-miR-520a-5p hsa-miR-34a-5p hsa-miR-23b-5p hsa-miR-16-5p hsa-miR-217-5p hsa-miR-222-3p hsa-miR-4254
hsa-miR-5089-5p hsa-miR-1976 hsa-miR-498-5p hsa-miR-1343-3p hsa-miR-621 hsa-miR-665 hsa-miR-335-5p hsa-miR-4328 hsa-miR-499a-5p hsa-miR-30c-5p hsa-miR-671-5p hsa-miR-4714-3p hsa-miR-619-5p hsa-miR-2054 hsa-miR-17-5p hsa-miR-6731-5p hsa-miR-4275 hsa-miR-526b-3p hsa-miR-6832-3p hsa-miR-218-5p hsa-miR-8064 hsa-miR-93-5p hsa-miR-1182 hsa-miR-4424 hsa-miR-106b-5p
hsa-miR-3912-3p hsa-miR-590-5p hsa-miR-195-5p hsa-miR-525-5p hsa-miR-19b-3p hsa-miR-519b-3p hsa-miR-20b-5p hsa-miR-337-3p hsa-miR-15b-5p hsa-miR-23a-5p hsa-miR-126-5p hsa-miR-197-3p hsa-miR-30c-1-3p hsa-miR-31-5p hsa-miR-203b-3p hsa-miR-744-5p hsa-miR-96-5p hsa-miR-4677-3p hsa-miR-200a-3p hsa-miR-26b-5p hsa-miR-4662a-3p hsa-miR-15a-5p hsa-miR-3622a-3p hsa-miR-519a-3p hsa-miR-615-3p
hsa-miR-21-5p hsa-miR-206 hsa-miR-3622b-3p hsa-miR-484 hsa-miR-4795-5p hsa-miR-548av-3p hsa-miR-4722-3p hsa-miR-448 hsa-miR-124-3p hsa-miR-5590-3p hsa-miR-100-3p hsa-miR-3690 hsa-miR-613 hsa-miR-26a-5p hsa-let-7c-5p hsa-miR-142-5p hsa-miR-4786-3p hsa-miR-4719 hsa-miR-8485 hsa-miR-6083 hsa-miR-548c-3p hsa-miR-20a-5p hsa-miR-29a-3p hsa-miR-6506-5p hsa-miR-6871-5p
hsa-miR-519d-3p hsa-miR-8087 hsa-miR-6828-5p hsa-miR-223-3p hsa-miR-106a-5p hsa-miR-6079 hsa-miR-1179 hsa-miR-155-5p hsa-miR-4279 hsa-miR-519c-3p hsa-miR-340-5p hsa-miR-9-5p hsa-miR-182-5p hsa-miR-6788-5p hsa-miR-8085 hsa-miR-6747-3p hsa-miR-494-3p hsa-miR-6878-5p hsa-miR-92a-3p hsa-miR-548ah-5p hsa-miR-1178-5p hsa-miR-4432 hsa-miR-6069 hsa-miR-3609 hsa-miR-15a-3p
hsa-miR-19a-3p
